Set: positive regulation of interleukin-1 production
Species: Homo sapiens
Database: Harmonizome dataset GO Biological Process Annotations
Description: Any process that activates or increases the frequency, rate, or extent of interleukin-1 production. (Gene Ontology, GO_0032732)
Link: http://amigo.geneontology.org/amigo/term/GO:0032732
Set type: biological process
Association: gene-biological process associations from curated gene annotations
Measurement: association by literature curation

Genes (28):
AIM2, AZU1, CARD8, CASP1, CASP5, CCL19, CCL20, CCL3, HSPB1, IFI16, IFNAR1, IFNG, ISL1, JAK2, NLRP1, NLRP12, NLRP2, NLRP3, NOD2, P2RX7, PANX1, PYCARD, PYDC1, SAA1, SMAD3,
TLR4, TRIM16, WNT5A
